Other disorders of stomach and duodenum
Homo sapiens, Enrichr library PheWeb 2019

Set type: genes mapped to variants associated with a trait
Resource: http://pheweb.sph.umich.edu/

Genes (22):
AC026703.1, ARHGAP8, ATP2B2, CCDC3, CDRT15L2, CLASP2, GRID2, HIVEP2, HTR1B, IGF1R, ITLN2, LINGO1, MAST4, NAV3, NCAM2, NPR3, PRR5-ARHGAP8, SLC39A8, SPIC, UBR2, UST, ZFAT
